Transcription factor: RHOXF1 (Rhox homeobox family member 1)
Species: Homo sapiens
Database: ChEA3 tissue library, lymphatic
Content: genes co-expressed with the factor in samples of this tissue

Co-expressed genes (300):
PNMA5, RP5-1056L3.3, CHKB-CPT1B, SIGIRR, R3HDM4, TAFAZZIN, PRR14, RPS12P21, LPAR2, RP11-974F13.1, PJVK, TRIR, RSAD1, GDPD3, EIF3G, CHMP4BP1, PFDN5, WNT10B, FO538757.1, GAGE10, RP4-583P15.14, RPL9P8, RPL36A, RGCC, RPL37,
CPT1B, RP1-159A19.3, CTD-2073O6.1, RP11-408P14.1, NSUN5P2, LIME1, RPS26P43, SAP25, PPP1R2C, ANKK1, CLDND2, PER1, RP11-89B16.2, ABHD17A, JUND, RPSAP14, RP1-228P16.1, HSPE1, GZMM, SYCE1L, TOB1, AGER, CCNHP1, RP3-395C13.1, FAHD2CP,
PHF1, RPS17, RPL9P29, RPS20, GTF3A, ANKRD13D, CH507-42P11.8, SEM1P1, TPT1P7, MZT2B, EMD, ERCC5, UXT, KLF2, PPIAL4C, IRF3, MAP4K1, AIP, KRTAP12-3, ZRSR2, NFKBIB, AMY2B, DEF6, FAU, SSBP4,
RPL35, CMTM3, RPS2P24, TULP2, HDAC10, SPANXN1, DGAT2L7P, CDK5RAP3, CTA-963H5.5, DUSP2, PCP2, TRADD, RPL36, MARCHF9, SIRT7, NSMCE3, CIB1, RPL37P1, FAM187B, UBALD2, RPS9, RP4-583P15.15, PBX4, WASH3P, CDK11B,
TEDC1, DPP7, MT-CO3, AC008155.2, RPL3P4, RP13-608F4.5, KLK14, RP11-692N5.2, TMUB1, AC004985.12, XXCOS-LUCA11.5, RPL29, AKAP8L, BEX5, ASTL, TMEM81, AL513523.1, AL513523.2, NPEPL1, LETMD1, FRS3, FBL, USP17L11, UPK3BL1, TSPYL2,
RFPL2, RPL38, TOMM7, RPS12, CCNL2, CAPS, GUSBP6, ZDHHC20P1, STRCP1, SRSF7, MTFP1, ATF4, RPS15P9, PRR22, LUC7L, DPEP2, TAFA1, NOSIP, GML, FBXL6, EIF3K, VAMP2, WASH6P, SRRT, CDK11A,
TNK1, KRTAP10-3, ABHD14B, FASTK, POLR3GL, PILRB, GLI4, RASA4CP, SURF1, MOB2, LTK, FAM229A, FCHSD1, TBC1D3L, PLK3, RPS2P5, RASGEF1A, LRIT3, TRIM74, ASIC3, LAMTOR4, DENND1C, ARRDC2, TRAPPC14, ATG4D,
CLK1, RP11-641D5.1, STX10, TNFRSF14, RPL18, DEDD2, YJU2B, TSC22D3, RPL24, RXRB, PIGA, MRPL1, GDI1, RPS6, KLRF1, SSU72, RNF166, CBX3P2, DDIT3, DUSP1, PLA2G4B, CENPT, KLHL17, DUSP5, DPH7,
PABPN1, SIRAL2, RP11-1003J3.1, PBXIP1, BAX, TLE5, ENO3, PDZD4, CIRBP, RP11-397E7.4, LL22NC03-24A12.9, ARHGAP4, RPL4P1, SF3A2, AREG, PARD6A, RPS28P7, AC006449.1, AC006449.2, UBA52, CENATAC, RPS3A, AHSA2P, IER2, RPS7,
IFI27L2, LRRC39, IL11RA, ZGLP1, CBY2, FAM50A, FAM193B, RPL39, SETD6, AC104534.3, CASP1P2, TGIF1, ULK3, MYBL1, RHOT2, WASH7P, QTRT1, ABC9-43961700F1.1, CSNK1G2, FAAHP1, C1QTNF12, FAM156B, RP11-631M6.2, NME3, RPL13A,
NTN5, RPS29, HLA-F, CTC-575D19.1, GALNT12, CH507-145C22.2, TRAPPC6A, DCAF15, TERF2IP, RPS27, RP11-572P18.1, SLC25A28, NFKBIZ, NMRAL1, MIGA2, INO80E, RING1, USF1, ZBTB48, RSL24D1, GTPBP6, PTGER4, REX1BD, RAB4B, RP11-475C16.1,
CH507-9B2.9, ZNF266, AKAP17A, DUS1L, SNRNP70, YPEL5, METTL26, TRBV6-4, ANO9, UCN, COX4I1, FBXO33, USF2, TTC32, DDX51, KLHDC4, DNAJB2, FOXJ1, MTATP6P15, RP11-437B10.1, C19orf53, ANAPC4, TRAV4, KMT5C, PRRT1
